disorganized cortical plate
Mus musculus, Mouse Genome Informatics, Mammalian Phenotype annotations of single-gene genotypes

derangement of the patterned arrangement of the cortical plate

Identifier: MP:0008442
Synonyms: disorganised cortical plate
Parent terms: is a abnormal cortical plate morphology

Genes whose perturbation gives this phenotype (3):
- Itga6 (integrin alpha 6): Itga6<tm1Egl>/Itga6<tm1Egl> PMID:9742403
- Kif20b (kinesin family member 20B): Kif20b<magoo>/Kif20b<magoo> PMID:28359322
- Top2b (topoisomerase (DNA) II beta): Top2b<tm2.1Jcw>/Top2b<tm2.1Jcw> PMID:12773624
